ClinVar Gene-Phenotype Associations
Organism: Homo sapiens
Source: Harmonizome
SNP-phenotype associations curated by ClinVar users from various sources

## Hypohidrotic X-linked ectodermal dysplasia
Genes: EDA

## Deafness, autosomal recessive 16
Genes: STRC

## Hypocalcemia, autosomal dominant 2
Genes: GNA11

## Agammaglobulinemia 2, autosomal recessive
Genes: IGLL1

## X-linked mental retardation 30
Genes: PAK3

## Amelogenesis imperfecta pigmented hypomaturation type
Genes: KLK4

## AMYLOIDOSIS, LEPTOMENINGEAL, TRANSTHYRETIN-RELATED
Genes: TTR

## CONGENITAL DISORDER OF GLYCOSYLATION, TYPE IIm
Genes: SLC35A2

## CARNITINE PALMITOYLTRANSFERASE II DEFICIENCY, LATE-ONSET
Genes: CPT2

## Beckwith-Wiedemann syndrome
A syndrome characterized by overgrowth (macrosomia), an increased risk of childhood cancer and congenital malformations. (Human Disease Ontology, DOID_5572)
Genes: CDKN1C

## Spermatogenic failure 12
Genes: NANOS1

## Familial colorectal cancer
Genes: PLA2G2A

## Pulmonary hypertension, primary, 1, with hereditary hemorrhagic telangiectasia
Genes: BMPR2

## Deafness, autosomal recessive 42
Genes: ILDR1

## Succinate-semialdehyde dehydrogenase deficiency
Genes: ALDH5A1

## Mental retardation X-linked syndromic 5
Genes: AP1S2

## Borjeson-Forssman-Lehmann syndrome
An X-linked disease that is characterized by intellectual disability, truncal obesity, seizures, hypogonadism, developmental delay, distinctive facial features, tapered fingers and short toes and has_material_basis_in X-linked recessive inheritance of mutations in the PHF6 gene. (Human Disease Ontology, DOID_0050681)
Genes: PHF6

## Telangiectasia, hereditary hemorrhagic, type 5
Genes: GDF2

## Microcephaly, progressive, with seizures and cerebral and cerebellar atrophy
Genes: QARS

## Meckel syndrome, type 6
Genes: CC2D2A

## Thyroid cancer, follicular
Genes: MINPP1

## Deafness, autosomal recessive 84b
Genes: OTOGL

## Spondylocheirodysplasia, Ehlers-Danlos syndrome-like
Genes: SLC39A13

## Joubert syndrome 9
Genes: CC2D2A

## 2-methyl-3-hydroxybutyric aciduria
Genes: HSD17B10

## ANEMIA, CONGENITAL DYSERYTHROPOIETIC, TYPE Ib
Genes: CDIN1

## Deficiency of beta-ureidopropionase
Genes: UPB1

## Platelet glycoprotein IV deficiency
Genes: CD36

## Epidermolysis bullosa simplex, Koebner type
Non-Dowling-Meara generalized epidermolysis bullosa simplex, formerly known as epidermolysis bullosa simplex, Köbner type (EBS-K) is a generalized basal subtype of epidermolysis bullosa simplex (EBS, see this term) characterized by non-herpetiform blisters and erosions arising in particular at sites of friction. (Orphanet Rare Disease Ontology, Orphanet_79399)
Genes: KRT5

## Dyskeratosis congenita, autosomal recessive, 3
Genes: WRAP53

